Serine glycine biosynthesis
Mus musculus, PANTHER Pathway, Enrichment Map gene sets

Identifier: P02776
Note: members projected from human orthologs

Genes (3):
- Phgdh (3-phosphoglycerate dehydrogenase)
- Psat1 (phosphoserine aminotransferase 1)
- Psph (phosphoserine phosphatase)
